# D-ribose catabolic process

Organism: Mus musculus
Source: Gene Ontology annotations
Aspect: biological process
Evidence codes: IEA electronic annotation; ISO sequence orthology; ISS sequence or structural similarity

The chemical reactions and pathways resulting in the breakdown of D-ribose (ribo-pentose).

Genes annotated directly (2):
- Rbks (ribokinase): involved in, IEA
- Nudt5 (nudix hydrolase 5): involved in, ISS; IEA; ISO

Identifier: GO:0019303
Synonyms: D-ribose breakdown; D-ribose catabolism; D-ribose degradation
Parent terms: is a D-ribose metabolic process; is a pentose catabolic process
